hypoxanthine metabolic process
Canis lupus familiaris, Gene Ontology annotations

The chemical reactions and pathways involving hypoxanthine, 6-hydroxy purine, an intermediate in the degradation of adenylate. Its ribonucleoside is known as inosine and its ribonucleotide as inosinate.

Identifier: GO:0046100
Synonyms: hypoxanthine metabolism
Parent terms: is a purine nucleobase metabolic process
Child terms with annotated genes: hypoxanthine catabolic process (2); hypoxanthine biosynthetic process (3)
Aspect: biological process
Evidence codes: IBA biological aspect of ancestor; IEA electronic annotation; ISS sequence or structural similarity

Genes annotated directly (2):
- A0A8I3NBQ2: involved in, IBA; IEA
- HPRT1 (hypoxanthine phosphoribosyltransferase 1): involved in, IEA; ISS; IBA

Further genes annotated to more specific terms (4):
PRPS1, URAD, XDH, ADA
